Organism: Homo sapiens
Source: DSigDB
Evidence: text mining of abstracts

Genes named with it (32):
- CROT (carnitine O-octanoyltransferase): PMID 23110046, 19795339, 21073915, 20025931, 20025931, 25065796
- STS (steroid sulfatase): PMID 21073915, 20297840, 22455789, 21782294, 20336003, 21693170
- CYGB (cytoglobin): PMID 22517623, 20205115, 21091800, 21193037, 22773874, 23732376
- TRAPPC9 (trafficking protein particle complex subunit 9): PMID 20334707, 22612477, 22682556, 23435358, 21762653
- FLCN (folliculin): PMID 23414156, 21937013, 21538689, 22446046, 23307118, 22920201
- AKR1B1 (aldo-keto reductase family 1 member B): PMID 23871777, 23643090, 21338237, 24080848, 20541665, 22199143
- HSD11B2 (hydroxysteroid 11-beta dehydrogenase 2): PMID 22532378, 22532378, 21337522, 23300627, 23837683, 23837683
- TNF (tumor necrosis factor): PMID 19965927, 24279177, 24279177, 24009850, 22866165, 23492765
- LEP (leptin): PMID 22114592, 21549231, 20541665, 21164276, 22722758, 23375717
- IL6 (interleukin 6): PMID 24279177, 24279177, 24009850, 21291955, 21291955, 21733177
- SULT2A1 (sulfotransferase family 2A member 1): PMID 22985672, 21942436, 21778688, 21164276, 21951700, 20937135
- FNIP2 (folliculin interacting protein 2): PMID 23201403, 23582324, 23223565, 22209521, 22209521, 22209521
- BRD2 (bromodomain containing 2): PMID 20719841, 19100532, 24552220, 21880799, 21815903, 20016048
- PNPLA3 (patatin like domain 3, 1-acylglycerol-3-phosphate O-acyltransferase): PMID 22114592, 21164276, 22722758, 20399960, 21543429, 23605145
- ARSH (arylsulfatase family member H): PMID 20370689, 23476785, 20172961, 19537920, 20215536, 20204307
- CDT1 (chromatin licensing and DNA replication factor 1): PMID 20231161, 20231161, 21089447, 21612343, 21762653
- CYP2B6 (cytochrome P450 family 2 subfamily B member 6): PMID 20385561, 24630560, 22773874, 24369956, 24064359, 23122578
- ESR1 (estrogen receptor 1): PMID 22654829, 24802743, 24201004, 22855386, 21621810, 20869376
- SNORA73B (small nucleolar RNA, H/ACA box 73B): PMID 23552809, 24123105, 23278149, 24482405, 21702002, 22315366
- EREG (epiregulin): PMID 20413314, 23721851, 20889207, 20190409, 20190409, 23319136
- MTOR (mechanistic target of rapamycin kinase): PMID 22977732, 22709692, 23356225, 22571569, 23582324, 22441547
- HSD17B1 (hydroxysteroid 17-beta dehydrogenase 1): PMID 22786566, 21563966, 22969138, 23430226, 20093485, 21129770
- SHBG (sex hormone binding globulin): PMID 22445734, 21050841, 22926300, 24552220, 23105044, 23746309
- DECR1 (2,4-dienoyl-CoA reductase 1): PMID 21822722, 19915984, 24630560, 21232530, 24348564, 22773874
- PGR (progesterone receptor): PMID 22105149, 22081112, 24080848, 20190409, 20108182, 24398390
- IGFBP1 (insulin like growth factor binding protein 1): PMID 21880799, 21338237, 21338237, 22500431, 22500431, 19967558
- TSC1 (TSC complex subunit 1): PMID 24762438, 23077212, 23799055, 21538689, 23784378, 22709692
- CYP2C8 (cytochrome P450 family 2 subfamily C member 8): PMID 20385561, 22335023, 19818337, 19585271, 19585271, 24630560
- TYRP1 (tyrosinase related protein 1): PMID 23160748, 22015335, 20951481, 23097074, 19495820, 24285681
- INS (insulin): PMID 21557698, 21778688, 21321839, 23475289, 24780051, 24267731
- PRL (prolactin): PMID 21287259, 22109378, 21508129, 23136466, 22399233, 23983241
- BBS9 (Bardet-Biedl syndrome 9): PMID 24669708, 21145681, 20213308, 24084694, 24645527, 24209326

Compound: estrone
